regulation of interleukin-12 secretion
Homo sapiens, miEAA, miRPathDB GO Biological process mature

microRNAs (1):
- hsa-miR-22-3p
